Organism: Homo sapiens
Source: Harmonizome dataset HMDB Metabolites of Enzymes
Set type: metabolite
Association: protein-metabolite associations by manual literature curation
Measurement: association by literature curation

Genes (34):
PNPLA4 PNLIPRP2 LIPC CD36 APOA4 LPL LIPE MOGAT1 PLB1 CPT1A LIPF CPT2 CES1 APOE APOA1 APOA5 APOC3 MGLL MOGAT2 PNLIPRP1 P4HB PNLIP MOGAT3 CETP MTTP
DGAT2 LIPA APOB LIPG PNPLA3 SLC27A1 CPT1B CEL DGAT1

Gene set: TG(18:1(11Z)/22:5(7Z,10Z,13Z,16Z,19Z)/18:1(11Z))
Link: http://www.hmdb.ca/metabolites/HMDB49639
